Organism: Homo sapiens
Source: Harmonizome dataset GeneSigDB Published Gene Signatures
Set type: PubMedID
Association: gene-PubMedID associations by PubMedID of publication reporting gene signature
Measurement: association by data aggregation

Genes (211):
TNFAIP3 MUC5B RELB TLN1 STC1 ZNF217 MSC FN1 NPM1P14 CCL5 GCH1 PPID PMAIP1 IER3 ZFP36 PPP1R15A JAG1 TGFBR2 RAB9A GPR68 GNS POLD1 FOS CEACAM5 CNTN1
NRDC RHOBTB1 NOTCH3 NPAS2 NFIX SERPINE1 NR4A2 TXNRD2 ANXA13 SSB PSEN1 DKK1 BTG3 GABPB1 PQBP1 TNFRSF10B CYP1B1 TNFAIP6 HIF1A ABCC5 AREG RRAS ADM AP2B1 UBE2M
DENND2B JUNB S100P CSF3 TOMM40 TNFRSF6B SOD3 GDI2 IL1B LAMB3 TNFAIP2 CXCL8 CSF2 COQ7 ID2 CD34 TOP3B JUND ID1 RARRES1 NFKB1 ISG20 CACYBP NFKB2 SF3A2
PRSS22 CBFA2T3 POM121 ERBB3 MARF1 TRIM16 STX11 EPHX1 CIRBP ASNS CYP4F12 C4B MAP3K8 EMP3 IFNGR1 LTA FAAH CEACAM6 SDC4 TLE5 FGG GDI1 IRS1 PTGS2 PHLDA1
PPP5C RALY EWSR1 USP10 BAX BIRC3 GMDS BCL2A1 TK1 TM4SF4 ADH5 MAP3K14 FGB CETN2 SLC25A10 COG8 SLC7A7 PTMS ADORA2A CDC42 FARP2 MYOM1 DUSP1 AIF1 IL4
AHNAK MDK MRPS12 CBX1 PSMD3 MUC5AC VTN ZFP36L2 NFKBIE DUSP10 GEM PDE4D TFF1 GFPT2 PRODH AMBP NR1H2 CEP170B SQSTM1 NR4A3 NINJ1 UGCG CKS2 RRBP1 B4GALT5
CCNB1 GLUD2 HGD WAS ICAM1 G0S2 FAT2 IRF1 TRIP10 ACTN1 CLTB ICAM4 NAB1 IL11 ANP32A STAT5A DDC SNPH ADRM1 CXCL5 CYP4A11 FUS MYRF NR4A1 BFSP2
LSM4 PLAUR PLPP3 IFNGR2 S100A3 PLD3 MVD BCL2 MEF2B DUSP8 EEF1A1 BPGM EFNA1 SFTPC IL6 NRG1 MYOG MAP2K3 JUN EIF2S3 SHB SELENBP1 AKT1 GYPE LMNB1
TFRC TNIP1 BBC3 LCN2 CX3CL1 LRP3 RND1 PDE4B NPTX1 ATF3 ATP5F1D

Set: 16207250-TableS2
Study: PMID:16207250
Link: http://genesigdb.org/genesigdb/signaturedetail.jsp?signatureId=16207250-TableS2
